Organism: Aspergillus nidulans FGSC A4
Source: Gene Ontology annotations
Aspect: molecular function
Evidence codes: IBA biological aspect of ancestor; IEA electronic annotation

Genes annotated directly (1):
- ANIA_07601: enables, IBA; IEA

GO term: inositol phosphoceramide synthase regulator activity
Binds to and modulates the activity of inositol phosphoceramide synthase.
Identifier: GO:0070917
Synonyms: IPC synthase regulator activity
Parent terms: is a enzyme regulator activity
